microRNA set: GO0030532 small nuclear ribonucleoprotein complex
Species: Homo sapiens
Database: miEAA, miRWalk GO mature

microRNAs (44):
hsa-let-7b-5p, hsa-miR-100-5p, hsa-miR-10a-5p, hsa-miR-10b-5p, hsa-miR-124-3p, hsa-miR-125a-3p, hsa-miR-125b-5p, hsa-miR-139-5p, hsa-miR-148b-3p, hsa-miR-149-5p, hsa-miR-15b-5p, hsa-miR-16-5p, hsa-miR-182-5p, hsa-miR-183-5p, hsa-miR-192-5p, hsa-miR-193b-3p, hsa-miR-196a-5p, hsa-miR-215-5p, hsa-miR-221-3p, hsa-miR-222-3p, hsa-miR-24-3p, hsa-miR-26b-5p, hsa-miR-28-5p, hsa-miR-296-3p, hsa-miR-30a-3p,
hsa-miR-30a-5p, hsa-miR-320a-3p, hsa-miR-324-3p, hsa-miR-330-3p, hsa-miR-331-3p, hsa-miR-342-3p, hsa-miR-34a-5p, hsa-miR-363-3p, hsa-miR-375-3p, hsa-miR-423-3p, hsa-miR-423-5p, hsa-miR-484, hsa-miR-500a-5p, hsa-miR-503-5p, hsa-miR-615-3p, hsa-miR-769-5p, hsa-miR-877-3p, hsa-miR-92a-3p, hsa-miR-98-5p
